Organism: Schizosaccharomyces pombe
Source: Gene Ontology annotations
Aspect: biological process
Evidence codes: EXP inferred from experiment; IBA biological aspect of ancestor

Genes annotated directly (2):
- css1 (inositol phosphosphingolipid phospholipase C Css1): involved in, EXP PMID:11514435
- mpo1 (fatty acid alpha-oxygenase Mpo1): involved in, IBA

GO term: sphingoid catabolic process
The chemical reactions and pathways resulting in the breakdown of sphingoids, any of a class of compounds comprising sphinganine and its homologues and stereoisomers, and derivatives of these compounds.
Identifier: GO:0046521
Synonyms: sphingoid breakdown; sphingoid catabolism; sphingoid degradation
Parent terms: is a sphingolipid catabolic process; is a sphingoid metabolic process
